hexosyltransferase activity
Canis lupus familiaris, Gene Ontology annotations

Catalysis of the transfer of a hexosyl group from one compound (donor) to another (acceptor).

Identifier: GO:0016758
Synonyms: transferase activity, transferring hexosyl groups
Parent terms: is a glycosyltransferase activity
Child terms with annotated genes: mannosyltransferase activity (23); 1,4-alpha-glucan branching enzyme activity (1); 4-alpha-glucanotransferase activity (1); oligosaccharyl transferase activity (2); 1,4-alpha-oligoglucan phosphorylase activity (3); acetylglucosaminyltransferase activity (39); acetylgalactosaminyltransferase activity (33); galactosyltransferase activity (24); fucosyltransferase activity (11); glucuronosyltransferase activity (20); glucosyltransferase activity (20); hyaluronan synthase activity (3)
Aspect: molecular function
Evidence codes: IEA electronic annotation

Genes annotated directly: enables, IEA (28):
- A0A8I3PHR6
- A3GALT2 (alpha 1,3-galactosyltransferase 2)
- A4GALT (alpha 1,4-galactosyltransferase)
- A4GNT (alpha-1,4-N-acetylglucosaminyltransferase)
- ABO (ABO, alpha 1-3-N-acetylgalactosaminyltransferase and alpha 1-3-galactosyltransferase)
- ALG6 (ALG6 alpha-1,3-glucosyltransferase)
- ALG8 (ALG8 alpha-1,3-glucosyltransferase)
- B3GALNT1 (beta-1,3-N-acetylgalactosaminyltransferase 1)
- B3GALNT2 (beta-1,3-N-acetylgalactosaminyltransferase 2)
- B3GALT2 (beta-1,3-galactosyltransferase 2)
- B3GALT4 (beta-1,3-galactosyltransferase 4)
- B3GALT5 (beta-1,3-galactosyltransferase 5)
- B3GALT6 (beta-1,3-galactosyltransferase 6)
- B3GNT3 (UDP-GlcNAc:betaGal beta-1,3-N-acetylglucosaminyltransferase 3)
- B3GNT4 (UDP-GlcNAc:betaGal beta-1,3-N-acetylglucosaminyltransferase 4)
- B3GNT6 (UDP-GlcNAc:betaGal beta-1,3-N-acetylglucosaminyltransferase 6)
- B3GNT7 (UDP-GlcNAc:betaGal beta-1,3-N-acetylglucosaminyltransferase 7)
- B3GNT8 (UDP-GlcNAc:betaGal beta-1,3-N-acetylglucosaminyltransferase 8)
- B3GNT9 (UDP-GlcNAc:betaGal beta-1,3-N-acetylglucosaminyltransferase 9)
- B4GALNT2 (beta-1,4-N-acetyl-galactosaminyltransferase 2)
- FUT8 (fucosyltransferase 8)
- GBGT1 (globoside alpha-1,3-N-acetylgalactosaminyltransferase 1)
- GGTA1 (glycoprotein alpha-galactosyltransferase 1)
- GLT6D1 (glycosyltransferase 6 domain containing 1)
- GLT6D2 (glycosyltransferase 6 domain containing 2)
- GLT6D3 (glycosyltransferase 6 domain containing 3)
- LOC100685413 (histo-blood group ABO system transferase-like)
- LOC111097775 (uncharacterized LOC111097775)

Further genes annotated to more specific terms (147):
- ACCS (1-aminocyclopropane-1-carboxylate synthase homolog (inactive))
- AGL (amylo-alpha-1, 6-glucosidase, 4-alpha-glucanotransferase)
- ALG1 (ALG1 chitobiosyldiphosphodolichol beta-mannosyltransferase)
- ALG10 (ALG10 alpha-1,2-glucosyltransferase)
- ALG11 (ALG11 alpha-1,2-mannosyltransferase)
- ALG12 (ALG12 alpha-1,6-mannosyltransferase)
- ALG14 (ALG14 UDP-N-acetylglucosaminyltransferase subunit)
- ALG2 (ALG2 alpha-1,3/1,6-mannosyltransferase)
- ALG3 (ALG3 alpha-1,3- mannosyltransferase)
- ALG5 (ALG5 dolichyl-phosphate beta-glucosyltransferase)
- ALG9 (ALG9 alpha-1,2-mannosyltransferase)
- B3GAT1 (beta-1,3-glucuronyltransferase 1)
- B3GAT2 (beta-1,3-glucuronyltransferase 2)
- B3GAT3 (beta-1,3-glucuronyltransferase 3)
- B4GALNT1 (beta-1,4-N-acetyl-galactosaminyltransferase 1)
- B4GALNT3 (beta-1,4-N-acetyl-galactosaminyltransferase 3)
- B4GALNT4 (beta-1,4-N-acetyl-galactosaminyltransferase 4)
- B4GALT1 (beta-1,4-galactosyltransferase 1)
- B4GALT2 (beta-1,4-galactosyltransferase 2)
- B4GALT3 (beta-1,4-galactosyltransferase 3)
- B4GALT4 (beta-1,4-galactosyltransferase 4)
- B4GALT5 (beta-1,4-galactosyltransferase 5)
- B4GALT6 (beta-1,4-galactosyltransferase 6)
- B4GALT7 (beta-1,4-galactosyltransferase 7)
- B4GAT1 (beta-1,4-glucuronyltransferase 1)
- C1GALT1 (core 1 synthase, glycoprotein-N-acetylgalactosamine 3-beta-galactosyltransferase 1)
- C1GALT1C1 (C1GALT1 specific chaperone 1)
- CHPF (chondroitin polymerizing factor)
- CHPF2 (chondroitin polymerizing factor 2)
- CHSY1 (chondroitin sulfate synthase 1)
- CHSY3 (chondroitin sulfate synthase 3)
- COLGALT1 (collagen beta(1-O)galactosyltransferase 1)
- COLGALT2 (collagen beta(1-O)galactosyltransferase 2)
- CSGALNACT1 (chondroitin sulfate N-acetylgalactosaminyltransferase 1)
- CSGALNACT2 (chondroitin sulfate N-acetylgalactosaminyltransferase 2)
- DPM1 (dolichyl-phosphate mannosyltransferase subunit 1, catalytic)
- DPY19L1 (dpy-19 like C-mannosyltransferase 1)
- DPY19L2 (dpy-19 like 2)
- DPY19L3 (dpy-19 like C-mannosyltransferase 3)
- DPY19L4 (dpy-19 like 4)
- EOGT (EGF domain specific O-linked N-acetylglucosamine transferase)
- EXT1 (exostosin glycosyltransferase 1)
- EXTL1 (exostosin like glycosyltransferase 1)
- EXTL2 (exostosin like glycosyltransferase 2)
- EXTL3 (exostosin like glycosyltransferase 3)
- FUT2 (fucosyltransferase 2)
- FUT2B (fucosyltransferase 2B)
- FUT4 (fucosyltransferase 4)
- FUT5 (fucosyltransferase 5 (alpha (1,3) fucosyltransferase))
- FUT7 (fucosyltransferase 7)
- FUT9 (fucosyltransferase 9)
- GALNT1 (polypeptide N-acetylgalactosaminyltransferase 1)
- GALNT10 (polypeptide N-acetylgalactosaminyltransferase 10)
- GALNT11 (polypeptide N-acetylgalactosaminyltransferase 11)
- GALNT12 (polypeptide N-acetylgalactosaminyltransferase 12)
- GALNT13 (polypeptide N-acetylgalactosaminyltransferase 13)
- GALNT14 (polypeptide N-acetylgalactosaminyltransferase 14)
- GALNT15 (polypeptide N-acetylgalactosaminyltransferase 15)
- GALNT16 (polypeptide N-acetylgalactosaminyltransferase 16)
- GALNT17 (polypeptide N-acetylgalactosaminyltransferase 17)
- GALNT18 (polypeptide N-acetylgalactosaminyltransferase 18)
- GALNT2 (polypeptide N-acetylgalactosaminyltransferase 2)
- GALNT3 (polypeptide N-acetylgalactosaminyltransferase 3)
- GALNT5 (polypeptide N-acetylgalactosaminyltransferase 5)
- GALNT6 (polypeptide N-acetylgalactosaminyltransferase 6)
- GALNT8 (polypeptide N-acetylgalactosaminyltransferase 8)
- GALNT9 (polypeptide N-acetylgalactosaminyltransferase 9)
- GALNTL6 (polypeptide N-acetylgalactosaminyltransferase like 6)
- GBA1 (glucosylceramidase beta 1)
- GBA2 (glucosylceramidase beta 2)
- GBE1 (1,4-alpha-glucan branching enzyme 1)
- GCNT1 (glucosaminyl (N-acetyl) transferase 1)
- GCNT2 (glucosaminyl (N-acetyl) transferase 2)
- GCNT3 (glucosaminyl (N-acetyl) transferase 3, mucin type)
- GLT8D1 (glycosyltransferase 8 domain containing 1)
- GLT8D2 (glycosyltransferase 8 domain containing 2)
- GYG1 (glycogenin 1)
- GYG2 (glycogenin 2)
- GYS1 (glycogen synthase 1)
- GYS2 (glycogen synthase 2)
- HAS1 (hyaluronan synthase 1)
- HAS2 (hyaluronan synthase 2)
- HAS3 (hyaluronan synthase 3)
- HEXA (hexosaminidase subunit alpha)
- HEXB (hexosaminidase subunit beta)
- LALBA (lactalbumin alpha)
- LARGE1 (LARGE xylosyl- and glucuronyltransferase 1)
- LARGE2 (LARGE xylosyl- and glucuronyltransferase 2)
- LFNG (LFNG O-fucosylpeptide 3-beta-N-acetylglucosaminyltransferase)
- LOC100682872 (alpha-1,6-mannosyl-glycoprotein 4-beta-N-acetylglucosaminyltransferase-like)
- LOC102152620 (N-acetylgalactosaminyltransferase 7)
- LOC102156144 (beta-1,3-galactosyl-O-glycosyl-glycoprotein beta-1,6-N-acetylglucosaminyltransferase 7)
- LOC119874463 (UDP-glucuronosyltransferase 2B31-like)
- LOC119874465 (UDP-glucuronosyltransferase 2C1-like)
- LOC119874467 (UDP-glucuronosyltransferase 2A1)
- LOC119876946 (UDP-glucuronosyltransferase 2B31-like)
- LOC119879146 (beta-1,3-galactosyl-O-glycosyl-glycoprotein beta-1,6-N-acetylglucosaminyltransferase 4)
- LOC476397 (beta-1,4-galactosyltransferase 3-like)
- MFNG (MFNG O-fucosylpeptide 3-beta-N-acetylglucosaminyltransferase)
- MGAT2 (alpha-1,6-mannosyl-glycoprotein 2-beta-N-acetylglucosaminyltransferase)
- MGAT4A (alpha-1,3-mannosyl-glycoprotein 4-beta-N-acetylglucosaminyltransferase A)
- MGAT4B (alpha-1,3-mannosyl-glycoprotein 4-beta-N-acetylglucosaminyltransferase B)
- MGAT4C (MGAT4 family member C)
- MGAT4D (MGAT4 family member D)
- MGAT4E (MGAT4 family member E)
- MGAT4F (MGAT4 family member F)
- MGAT5 (alpha-1,6-mannosylglycoprotein 6-beta-N-acetylglucosaminyltransferase)
- MGAT5B (alpha-1,6-mannosylglycoprotein 6-beta-N-acetylglucosaminyltransferase B)
- OGT (O-linked N-acetylglucosamine (GlcNAc) transferase)
- PIGB (phosphatidylinositol glycan anchor biosynthesis class B)
- PIGM (phosphatidylinositol glycan anchor biosynthesis class M)
- PIGP (phosphatidylinositol glycan anchor biosynthesis class P)
- PIGQ (phosphatidylinositol glycan anchor biosynthesis class Q)
- PIGV (phosphatidylinositol glycan anchor biosynthesis class V)
- PIGZ (phosphatidylinositol glycan anchor biosynthesis class Z (Gwada blood group))
- PLOD3 (procollagen-lysine,2-oxoglutarate 5-dioxygenase 3)
- POFUT1 (protein O-fucosyltransferase 1)
- POFUT2 (protein O-fucosyltransferase 2)
- POFUT3 (protein O-fucosyltransferase 3)
- POFUT4 (protein O-fucosyltransferase 4)
- POGLUT1 (protein O-glucosyltransferase 1)
- POGLUT2 (protein O-glucosyltransferase 2)
- POGLUT3 (protein O-glucosyltransferase 3)
- POMGNT1 (protein O-linked mannose N-acetylglucosaminyltransferase 1 (beta 1,2-))
- POMGNT2 (protein O-linked mannose N-acetylglucosaminyltransferase 2 (beta 1,4-))
- POMT1 (protein O-mannosyltransferase 1)
- POMT2 (protein O-mannosyltransferase 2)
- PYGB (glycogen phosphorylase B)
- PYGL (glycogen phosphorylase L)
- PYGM (glycogen phosphorylase, muscle associated)
- QTGAL (queuosine-tRNA galactosyltransferase)
- QTMAN (queuosine-tRNA mannosyltransferase)
- RFNG (RFNG O-fucosylpeptide 3-beta-N-acetylglucosaminyltransferase)
- STT3A (STT3 oligosaccharyltransferase complex catalytic subunit A)
- STT3B (STT3 oligosaccharyltransferase complex catalytic subunit B)
- TMEM260 (transmembrane protein 260)
- TMTC1 (transmembrane O-mannosyltransferase targeting cadherins 1)
- TMTC2 (transmembrane O-mannosyltransferase targeting cadherins 2)
- TMTC3 (transmembrane O-mannosyltransferase targeting cadherins 3)
- TMTC4 (transmembrane O-mannosyltransferase targeting cadherins 4)
- UGCG (UDP-glucose ceramide glucosyltransferase)
- UGGT1 (UDP-glucose glycoprotein glucosyltransferase 1)
- UGGT2 (UDP-glucose glycoprotein glucosyltransferase 2)
- UGT1A6 (UDP glucuronosyltransferase 1 family, polypeptide A6)
- UGT2B31 (UDP-glucuronosyltransferase UGT2B31)
- UGT3A2 (UDP glycosyltransferase 3 family, polypeptide A2)
- UGT8 (UDP glycosyltransferase 8)
